cuprous ion binding
Saccharomyces cerevisiae S288C, Gene Ontology annotations

Binding to a cuprous ion, copper(1+).

Identifier: GO:1903136
Synonyms: copper(1+) binding; Cu(+) binding; Cu(I) binding
Parent terms: is a copper ion binding
Aspect: molecular function
Evidence codes: IDA direct assay

Genes annotated directly (2):
- COX11 (Cox11p): enables, IDA PMID:12063264
- COX17 (copper metallochaperone COX17): enables, IDA PMID:15465825
